# ERCC4-ERCC1 complex

Organism: Homo sapiens
Source: Enrichr library Jensen COMPARTMENTS
Set type: proteins located in a subcellular compartment
Resource: http://compartments.jensenlab.org/

Genes (58):
ALKBH1, ALKBH3, ASCC3, ATR, CCNH, CDK7, CHD7, DCLRE1A, DDB1, DUT, EME1, EME2, ERCC1, ERCC3, ERCC4, ERCC5, EXO1, FAAP24, FANCD2, FANCI, FANCM, FEN1, FGFR1, GEN1, GTF3A,
MGMT, MSH2, MSH3, MUS81, OGG1, RAD23B, RAD51, RAD52, REV1, RMI1, RPA1, RPA2, RPA4, SHOC1, SLC25A15, SLX1A, SLX1B, SLX4, STN1, TDP1, TDP2, TERF2, TOP1, TOP1MT, TOP2B,
TOP3A, TTK, UNG, USP45, XPA, XPC, XRCC2, XRCC3
